# developmental delay, hypotonia, and impaired language

Organism: Rattus norvegicus
Source: Rat Genome Database disease ontology annotations
Evidence codes: ISO sequence orthology

An autosomal dominant intellectual developmental disorder characterized by variably impaired intellectual development usually with hypotonia, mild motor delay, and language difficulties that has material basis in heterozygous mutation in the FBXW7 gene on chromosome 4q31.

Genes annotated directly (1):
- Fbxw7 (F-box and WD repeat domain containing 7): ISO from OMIM; ISO from ClinVar PMID:24332040

Identifier: DOID:0070420
Synonyms: DEDHIL; FBXW7-RELATED CONDITION
Parent terms: is a autosomal dominant intellectual developmental disorder; is a Language Development Disorders; is a Muscle Hypotonia; is a Developmental Disabilities
